# regulation of neural retina development

Organism: Macaca mulatta
Source: Gene Ontology annotations
Aspect: biological process
Evidence codes: IEA electronic annotation

Any process that modulates the rate, frequency, or extent of neural retina development, the progression of the neural retina over time from its initial formation to the mature structure. The neural retina is the part of the retina that contains neurons and photoreceptor cells.

Genes annotated directly (3):
- DLL4 (delta like canonical Notch ligand 4): involved in, IEA
- PTF1A (pancreas associated transcription factor 1a): involved in, IEA
- SIX3 (SIX homeobox 3): involved in, IEA

Identifier: GO:0061074
Parent terms: is a regulation of developmental process
Regulates: regulates neural retina development
